Relations of Homo sapiens PIN4P1 in curated interaction databases, through Pathway Commons

PIN4P1 interacts with SHMT2 (BioGRID) [PMID 22658674].